# abnormal avoidance learning behavior

Organism: Mus musculus
Source: Mouse Genome Informatics, Mammalian Phenotype annotations of single-gene genotypes

anomaly in the ability to associate a previously neutral stimulus with an unpleasant or punishing stimuli so that the animal learns to avoid the previously neutral stimulus

Genes whose perturbation gives this phenotype (6):
- Camk2a (calcium/calmodulin-dependent protein kinase II alpha): Camk2a<tm1.1Oyam>/Camk2a<tm1.1Oyam> PMID:19515929
- Dcx (doublecortin): Dcx<tm1Caw>/Dcx<+> PMID:12196578
- Ghr (growth hormone receptor): Ghr<tm1Jjk>/Ghr<tm1Jjk> PMID:11336996
- Idua (iduronidase, alpha-L): Idua<tm1Efn>/Idua<tm1Efn> PMID:16473336
- Oprk1 (opioid receptor, kappa 1): Oprk1<tm1Jep>/Oprk1<tm1Jep> PMID:19864633
- Pde10a (phosphodiesterase 10A): Pde10a<tm1Pfi>/Pde10a<tm1Pfi> PMID:16769090

Further genes annotated to more specific terms (87):
- Rgsc1002
- Oprl1 (opioid receptor-like 1)
- Otc (ornithine transcarbamylase)
- St8sia2 (ST8 alpha-N-acetyl-neuraminide alpha-2,8-sialyltransferase 2)
- Slc2a1 (solute carrier family 2 (facilitated glucose transporter), member 1)
- Kalrn (kalirin, RhoGEF kinase)
- Ntan1 (N-terminal Asn amidase)
- Chrnb2 (cholinergic receptor nicotinic beta 2 subunit)
- Gabbr1 (gamma-aminobutyric acid type B receptor subunit 1)
- Camkmt (calmodulin-lysine N-methyltransferase)
- Ccr5 (C-C motif chemokine receptor 5)
- Il33 (interleukin 33)
- Slc6a1 (solute carrier family 6 (neurotransmitter transporter, GABA), member 1)
- Gabra1 (gamma-aminobutyric acid type A receptor subunit alpha 1)
- Gnai1 (G protein subunit alpha i1)
- Ppp1r9b (protein phosphatase 1, regulatory subunit 9B)
- App (amyloid beta precursor protein)
- Ryr3 (ryanodine receptor 3)
- Ubr1 (ubiquitin protein ligase E3 component n-recognin 1)
- Tnc (tenascin C)
- Bace1 (beta-site APP cleaving enzyme 1)
- Plppr5 (phospholipid phosphatase related 5)
- Ccr2 (C-C motif chemokine receptor 2)
- Rnf180 (ring finger protein 180)
- Epm2a (epilepsy, progressive myoclonic epilepsy, type 2 gene alpha)
- Esr1 (estrogen receptor 1 (alpha))
- Slc9a5 (solute carrier family 9 (sodium/hydrogen exchanger), member 5)
- Hdc (histidine decarboxylase)
- Sp4 (trans-acting transcription factor 4)
- Plat (plasminogen activator, tissue)
- Wwc1 (WW, C2 and coiled-coil domain containing 1)
- Fyn (Fyn proto-oncogene, Src family tyrosine kinase)
- Grm7 (glutamate receptor, metabotropic 7)
- Rin1 (Ras and Rab interactor 1)
- Drd1 (dopamine receptor D1)
- Vrk3 (vaccinia related kinase 3)
- Thop1 (thimet oligopeptidase 1)
- Atp6v1b2 (ATPase, H+ transporting, lysosomal V1 subunit B2)
- Gabbr2 (gamma-aminobutyric acid type B receptor subunit 2)
- Cnr1 (cannabinoid receptor 1)
- Slc6a4 (solute carrier family 6 (neurotransmitter transporter, serotonin), member 4)
- Nfix (nuclear factor I/X)
- Mchr1 (melanin-concentrating hormone receptor 1)
- Doc2a (double C2, alpha)
- Il6 (interleukin 6)
- Sorcs3 (sortilin-related VPS10 domain containing receptor 3)
- Arsa (arylsulfatase A)
- Gripap1 (GRIP1 associated protein 1)
- Rasgrf1 (RAS protein-specific guanine nucleotide-releasing factor 1)
- Bex3 (brain expressed X-linked 3)
- Ccl3 (C-C motif chemokine ligand 3)
- Arx (aristaless related homeobox)
- Tbr1 (T-box brain transcription factor 1)
- Disc1 (disrupted in schizophrenia 1)
- Pak3 (p21 (RAC1) activated kinase 3)
- Ptchd1 (patched domain containing 1)
- Man2b1 (mannosidase 2, alpha B1)
- Mapk3 (mitogen-activated protein kinase 3)
- Ntm (neurotrimin)
- Phf8 (PHD finger protein 8)
- Adra1b (adrenergic receptor, alpha 1b)
- Th (tyrosine hydroxylase)
- Ptma (prothymosin alpha)
- C1ql3 (C1q-like 3)
- Lypd1 (Ly6/Plaur domain containing 1)
- Atp1a3 (ATPase, Na+/K+ transporting, alpha 3 polypeptide)
- Nps (neuropeptide S)
- Cacng8 (calcium channel, voltage-dependent, gamma subunit 8)
- Slc17a6 (solute carrier family 17 (sodium-dependent inorganic phosphate cotransporter), member 6)
- Htr2c (5-hydroxytryptamine (serotonin) receptor 2C)
- Grin1 (glutamate receptor, ionotropic, NMDA1 (zeta 1))
- Fmr1 (fragile X messenger ribonucleoprotein 1)
- Aal (active avoidance learning)
- Cacna1b (calcium channel, voltage-dependent, N type, alpha 1B subunit)
- Gpr88 (G-protein coupled receptor 88)
- Cd47 (CD47 antigen (Rh-related antigen, integrin-associated signal transducer))
- Pak5 (p21 (RAC1) activated kinase 5)
- Arsg (arylsulfatase G)
- Septin14 (septin 14)
- Arc (activity regulated cytoskeletal-associated protein)
- Ccl2 (C-C motif chemokine ligand 2)
- Apbb1 (amyloid beta precursor protein binding family B member 1)
- Wfs1 (wolframin ER transmembrane glycoprotein)
- Tacr3 (tachykinin receptor 3)
- Gm2a (GM2 ganglioside activator protein)
- Lepr (leptin receptor)
- Nr4a2 (nuclear receptor subfamily 4, group A, member 2)

Identifier: MP:0001462
Synonyms: abnormal avoidance learning behaviour; avoidance learning anomalies
Parent terms: is a abnormal associative learning
Child terms with annotated genes: abnormal active avoidance behavior (18); abnormal passive avoidance behavior (56); abnormal conditioned taste aversion behavior (18); impaired avoidance learning behavior (43); enhanced avoidance learning behavior (5)
